TBP (mouse) (part 2 of 2)
Mus musculus, Enrichr library TRANSFAC and JASPAR PWMs

Set type: genes with a predicted binding motif of a transcription factor near the promoter
Resource: http://jaspar.genereg.net/html/DOWNLOAD/

Genes, continued:
Or4a80, Or4a81, Or4b1c, Or4c1, Or4c10, Or4c100, Or4c101, Or4c102, Or4c103, Or4c104, Or4c106, Or4c107, Or4c108, Or4c109, Or4c10b, Or4c11, Or4c110, Or4c111, Or4c112, Or4c114, Or4c115, Or4c116, Or4c117, Or4c11b, Or4c11c,
Or4c120, Or4c121, Or4c122, Or4c123, Or4c124, Or4c125, Or4c126, Or4c12b, Or4c15, Or4c15b, Or4c29, Or4c31, Or4c35, Or4c3d, Or4c52, Or4c58, Or4d10b, Or4d10c, Or4d5, Or4e1, Or4f14, Or4f14b, Or4f14d, Or4f4b, Or4f52,
Or4f53, Or4f54, Or4f56, Or4f57, Or4f6, Or4f61, Or4f7, Or4g16, Or4g17, Or4k1, Or4k15, Or4k15b, Or4k15c, Or4k35, Or4k36, Or4k42, Or4k44, Or4k48, Or4k5, Or4k51, Or4k6, Or4l1, Or4l15, Or4n4, Or4n4b,
Or4n5, Or4p18, Or4p19, Or4p20, Or4p21, Or4p22, Or4p7, Or4p8, Or4q3, Or4s2b, Or51a25, Or51a7, Or51a8, Or51aa2, Or51ab3, Or51ah3, Or51d1, Or51e2, Or51f1, Or51f1d, Or51f1e, Or51f2, Or51f23b, Or51h1, Or51h5,
Or51l14, Or51l4, Or51t4, Or51v14, Or51v8, Or52a33, Or52a5, Or52ab2, Or52ab4, Or52ac1, Or52ad1, Or52ae9, Or52d3, Or52e15, Or52e18, Or52e19, Or52e19b, Or52e3, Or52e5, Or52e7, Or52e8b, Or52h9, Or52j3, Or52l1, Or52n2,
Or52n2c, Or52n3, Or52p1, Or52r1b, Or52s19, Or52s6, Or52z1, Or55b10, Or56b34, Or56b35, Or5a3, Or5ac15, Or5ac16, Or5ac17, Or5ac19, Or5ac22, Or5ac23, Or5ac25, Or5ae1, Or5ak24, Or5al1, Or5al6, Or5al7, Or5an10, Or5an9,
Or5aq1, Or5aq1b, Or5aq6, Or5ar1, Or5as1, Or5b104, Or5b107, Or5b108, Or5b109, Or5b112, Or5b113, Or5b119, Or5b12, Or5b121, Or5b122, Or5b123, Or5b12b, Or5b21, Or5b24, Or5b3, Or5b95, Or5b97, Or5be3, Or5d16, Or5d18,
Or5d20, Or5d35, Or5d37, Or5d38, Or5d39, Or5d40, Or5d41, Or5g27, Or5g29, Or5g9, Or5h17, Or5h18, Or5h24-ps1, Or5h25, Or5j1, Or5j3, Or5k1, Or5k14, Or5k1b, Or5k3, Or5l13, Or5l14, Or5m10, Or5m10b, Or5m11,
Or5m11b, Or5m13b, Or5m5, Or5m8, Or5m9, Or5m9b, Or5p1, Or5p4, Or5p5, Or5p50, Or5p51, Or5p52, Or5p53, Or5p57, Or5p58, Or5p59, Or5p6, Or5p60, Or5p61, Or5p62, Or5p63, Or5p64, Or5p66, Or5p67, Or5p68,
Or5p69, Or5p70, Or5p72, Or5p73, Or5p76, Or5p78, Or5p79, Or5p81, Or5t17, Or5t5, Or5t7, Or5t9, Or5w1, Or5w11, Or5w13, Or5w15, Or5w16, Or5w17, Or5w19, Or5w1b, Or5w20, Or5w22, Or5w8, Or6aa1, Or6b1,
Or6b6, Or6b9, Or6c1, Or6c1b, Or6c2, Or6c201, Or6c202, Or6c203, Or6c204, Or6c205, Or6c206, Or6c207, Or6c208, Or6c209, Or6c210, Or6c211, Or6c212, Or6c213, Or6c214, Or6c215, Or6c216, Or6c217, Or6c219, Or6c3, Or6c33,
Or6c3b, Or6c5, Or6c5c, Or6c6, Or6c66, Or6c68, Or6c69b, Or6c69c, Or6c6c, Or6c70, Or6c74, Or6c75, Or6c76, Or6c76b, Or6c8, Or6d12, Or6d14, Or6e1, Or6f1, Or6k14, Or6k8, Or6p1, Or6z5, Or6z6, Or7a35,
Or7a38, Or7a40, Or7c70, Or7d10, Or7d11, Or7d9, Or7e165, Or7e168, Or7e170, Or7e173, Or7e174, Or7e175, Or7e176, Or7e178, Or7g16, Or7g18, Or7g19, Or7g20, Or7g21, Or7g22, Or7g25, Or7g27, Or7g28, Or7g29, Or7g31,
Or7g32, Or7g33, Or7g34, Or7h8, Or8b12c, Or8b12i, Or8b1b, Or8b3, Or8b36, Or8b39, Or8b46, Or8b48, Or8b49, Or8b50, Or8b51, Or8b54, Or8b55, Or8b56, Or8b57, Or8c10, Or8c11, Or8c13, Or8c15, Or8c16, Or8c17,
Or8c8, Or8d1b, Or8d2, Or8g17, Or8g19, Or8g2, Or8g21, Or8g23, Or8g24, Or8g26, Or8g28, Or8g2b, Or8g30, Or8g33, Or8g34, Or8g35, Or8g36, Or8g37, Or8g50, Or8g51, Or8g52, Or8g54, Or8h10, Or8h7, Or8h8,
Or8h9, Or8i2, Or8j3, Or8j3b, Or8j3c, Or8k1, Or8k16, Or8k17, Or8k18, Or8k20, Or8k22, Or8k23, Or8k24, Or8k25, Or8k27, Or8k28, Or8k3, Or8k30, Or8k32, Or8k33, Or8k35, Or8k36, Or8k37, Or8k39, Or8k3b,
Or8k40, Or8k41, Or8k53, Or8s16, Or8s2, Or8u10, Or8w1, Or9g3, Or9i1, Or9i14, Or9i1b, Or9k2, Or9k2b, Or9k7, Or9m1, Or9m1b, Or9m2, Or9q1, Or9s18, Orc2, Osbpl1a, Oscp1, Osgin2, Ostc, Otogl,
Otol1, Otud6a, Otud6b, Oxr1, Oxsr1, P2ry10, P2ry10b, P4ha1, Pabpc1, Pabpc2, Pabpc4, Pabpc5, Pafah1b3, Pappa, Paqr3, Pard3, Parp11, Pate13, Pate14, Pate5, Pate6, Pbk, Pcca, Pccb, Pcdh15,
Pcdh17, Pcdha10, Pcdha11, Pcdha2, Pcdha4b, Pcdha5, Pcdha7, Pcdha8, Pcdhb10, Pcdhb11, Pcdhb12, Pcdhb14, Pcdhb18, Pcdhb20, Pcdhb21, Pcdhb22, Pcdhb4, Pcdhb5, Pcdhb7, Pcdhb8, Pcdhb9, Pcdhga1, Pcdhga10, Pcdhga12, Pcdhga7,
Pcdhgb7, Pcf11, Pcgf6, Pclo, Pcmtd2, Pcolce2, Pcsk5, Pdcd2, Pdcd2l, Pdcd6ip, Pdcl, Pde1a, Pde1c, Pde6c, Pdgfc, Pdgfd, Pdgfra, Pdgfrl, Pdhb, Pdzph1, Pebp4, Peg12, Peli1, Perp, Pes1,
Pex13, Pex2, Pex7, Pfas, Pfdn1, Pfn3, Pgbd1, Pggt1b, Pgk2, Pgm2l1, Pgr15l, Phactr1, Phactr4, Phf11c, Phf21a, Phf3, Phf5a, Phf8l, Phgdh, Phip, Phkg2, Pi4k2b, Pias2, Pias3, Pierce1,
Pif1, Pigp, Pik3r1, Pik3r4, Pip4p2, Pir, Pitx2, Piwil1, Pja1, Pkhd1, Pkib, Pla2g2a, Pla2g4a, Pla2g4c, Plac8l1, Plch1, Plcxd2, Pld1, Pld4, Plekhg1, Plekhg3, Plk2, Plk4, Pln, Plpp3,
Plscr1l1, Plscr5, Pm20d2, Pmch, Pms1, Pnma1, Pnp, Pnp2, Poc5, Pola1, Pole2, Polm, Rbp7, Polr2k, Polr2m, Polr3e, Pon2, Postn, Pou1f1, Pou2af2, Pou2f1, Pou3f4, Pou5f2, Pou6f2, Ppa2,
Ppargc1a, Ppbp, Ppip5k1, Ppip5k2, Ppp1r12c, Ppp1r14bl, Ppp1r17, Ppp1r3a, Ppp1r3e, Ppp1r8, Ppp1r9a, Ppp2r3a, Ppp2r3c, Ppp2r5e, Ppp4r3a, Ppp4r3c1, Ppp5c, Ppwd1, Pramel14, Pramel22, Pramel24, Pramel26, Pramel28, Pramel30, Pramel3a,
Pramel3c, Pramel3e, Pramel48, Pramel6, Pramex1, Prap1, Prb1b, Prb1c, Prh1, Prkacb, Prkag1, Prkcb, Prkci, Prl, Prl2a1, Prl2b1, Prl3a1, Prl3b1, Prl3c1, Prl6a1, Prl8a1, Prl8a8, Prorsd1, Prp2, Prpsap2,
Prr14l, Prr27, Prr32, Prrg1, Prss3, Prss32, Prss3b, Prss40, Prss48, Prss53, Prss55, Prss59, Psd3, Pskh1, Psma1, Psma8, Psmb6, Psmc2, Psmd12, Psmd7, Pstk, Ptbp3, Ptdss1, Ptdss2, Ptgfrn,
Ptn, Ptpn22, Ptprc, Ptprd, Lars1, Ptpro, Ptprq, Pth, Pudp, Purb, Pus10, Pwwp2a, Pwwp3b, Pxn, Qser1, Qtman, Rab30, Rab39b, Rab3b, Rab9, Rabgap1, Rabgap1l, Racgap1, Rad21l, Rad51ap2,
Rad54b, Rag1, Ramac, Ranbp10, Ranbp17, Ranbp9, Rapgef2, Rapgef5, Rasgrp4, Rassf9, Rbbp6, Rbfa, Rbis, Rbks, Rbl1, Rbl2, Rbm24, Rbm31y, Rbm41, Rbm48, Rbm8a, Rbms2, Rbms3, RBMY1A1, Rbpj,
Rec8, Reck, Reg1, Reg3a, Reg3d, Relb, Reps2, Rergl, Rfx6, Rfx8, Rgs1, Rgs18, Rgs20, Rgs7bp, Rhag, Rhbdd1, Rhov, Rhox11, Rhox3f, Rida, Riiad1, Rims3, Riok3, Riox2, Rlf,
Rlig1, Rmdn1, Rnase12, Rnase9, Rnasek, Rnf133, Rnf14, Rnf146, Rnf168, Rnf17, Rnf183, Rnf32, Rnf34, Rnf43, Rnmt, Robo1, Rock2, Rp1, Rpa1, Rpap1, Rpe65, Rpgrip1, Rpl17, Rpl22l1, Rpl3,
Rplp0, Rps13, Rps19bp1, Rps23, Rps29, Rps6ka6, Rps8, Rptn, Rragb, Rrm1, Rrn3, Rsbn1, Rsrc2, Rtkn2, Rtl3, Rtl9, Rtn4, Rtn4ip1, Runx2, Rwdd3, Rxfp2, S100a11, S100a7l2, S100a9, Sae1,
Samd7, Samd9l, Samsn1, Samt4, Saraf, Sass6, Satb1, Sbp, Sbspon, Scamp5, Cd36, Scfd1, Scg2, Scg3, Scgb1b30, Scgb2b19, Scgb2b20, Scgb3a2, Schip1, Sclt1, Scml2, Scn1a, Scn2a, Scn2b, Scoc,
Scpppq1, Sdc4, Sdha, Sdhaf2, Sdhaf4, Sdr16c6, Sdr42e1, Sec23b, Sec61a2, Sec61g, Sel1l2, Selenom, Sell, Sem1, Sema3a, Sema3e, Semg1, Sepsecs, Serf1, Serinc4, Serpina5, Serpinb10, Serpinb13, Serpinb2, Serpinb3b,
Serpinb3d, Serpinb8, Serpine3, Serpini2, Sesn1, Aig1, Sf3a1, Sf3b3, Sftpb, Sfxn1, Sgcg, Sgcz, Sgk1, Sgms1, Sgo1, Spp1, Sgta, Sh3bgrl, Sh3kbp1, Sh3rf2, Shcbp1l, Shfl, Sirpb1a, Sirpb1b, Sirpd,
Sis, Ska1, Skic8, Skint10, Skint11, Skint2, Skint3, Skint4, Skint6, Skint8, Skint9, Skp2, Slc10a1, Slc12a3, Slc13a4, Slc14a2, Slc16a4, Slc22a19, Slc22a29, Slc22a30, Slc22a6, Slc25a14, Slc25a27, Slc25a46, Slc25a53,
Slc25a54, Slc2a13, Slc30a5, Slc30a9, Slc31a1, Slc35a1, Slc35a5, Slc38a9, Slc39a1, Slc39a6, Slc3a1, Slc3a2, Slc4a10, Slc5a10, Slc5a12, Slc5a4a, Slc5a4b, Slc6a12, Slc6a15, Slc7a11, Slc7a13, Slc7a15, Slc7a8, Slc8a1, Slc9a1,
Slc9a4, Slc9a9, Slco1a1, Slco1b2, Slco1c1, Slf1, Slfn14, Slit2, Slitrk1, Sltm, Slx, Slxl1, Smarca5, Smc4, Smg6, Smg7, Smim26, Smim8, Smok2b, Smox, Smpdl3a, Smyd3, Snap23, Snapc1, Snca,
Snf8, Snrpn, Snx1, Snx11, Snx13, Snx15, Snx25, Sos1, Sos2, Sox14, Sox21, Sox6, Sox9, Sp110, Spaca5, Spaca7, Spag11a, Spag16, Spag6, Spag9, Spam1, Spata31, Spata4, Spata7, Spats1,
Spats2l, Spc25, Spcs3, Spdye4a, Speer2, Spef2, Spen, Spin4, Spink12, Spink5, Spink6, Spink7, Spinkl, Spire1, Spmip7, Sprr1a, Sprr1b, Sprr2a1, Sprr2a2, Sprr2d, Sprr2h, Sprr2k, Sprr3, Spry1, Spry3,
Spryd7, Spsb1, Sptlc3, Srfbp1, Sri, Srp68, Srpk2, Srsf11, Srsf12, Srsf19, Srsf7, Sry, Ssb, Ssr2, Ssty1, Ssxb10, Ssxb2, Stam2, Stap1, Stap2, Stard13, Stard3nl, Stat1, Steep1, Stfa1,
Stk31, Stk4, Stmn2, Stn1, Stoml3, Stox2, Strbp, Stx7, Stx8, Styx, Sulf1, Sult1b1, Sult1d1, Sult1e1, Sult2a5, Sult2a7, Sult2a8, Sult3a1, Sumf2, Sumo1, Sun1, Supt4b, Sval2, Svep1, Svs4,
Sybu, Sycp3, Synj1, Sypl2, Sys1, Syt4, Sytl2, Sytl3, Sytl5, Taar2, Taar3, Taar7a, Taar8a, Taar8c, Tac1, Taf1, Taf1c, Taf2, Taf6l, Taf7l, Taf7l2, Taf9b, Tafa1, Tafa2, Tanc1,
Tank, Taok3, Tarm1, Tas2r103, Tas2r106, Tas2r107, Tas2r109, Tas2r110, Tas2r115, Tas2r116, Tas2r117, Tas2r119, Tas2r120, Tas2r121, Tas2r123, Tas2r131, Tas2r136, Tas2r140, Tas2r144, Tasl, Tasp1, Tbc1d13, Tbc1d14, Tbc1d19, Tbc1d25,
Tbc1d8b, Tbk1, Tbpl2, Tbr1, Tbx22, Tbx6, Tcaf1, Tceal8, Tceal9, Tcerg1, Tcf12, Tchh, Tcim, Tdpoz5, Tdpoz7, Tdrd7, Tdrd9, Tdrkh, Tecrl, Teddm1b, Teddm2, Tekt1, Tent5d, Tesl1, Tex10,
Tex12, Tex14, Tex15, Tex16, Tex21, Tex28, Tex38, Tex47, Tex50, Tex56, Tex9, Tfap2b, Tfdp2, Tfec, Tff3, Tgfb1i1, Tgfbr3, Tgif1, Tgtp2, Thap11, Thap12, Thap3, Thap4, Tiam2, Timd2,
Timd5, Timm13, Timm44, Tktl1, Tlcd2, Tlcd5, Tll2, Tlr13, Tlr7, Tlr8, Tm4sf1, Tm4sf19, Tm4sf20, Tm9sf1, Tma7, Tmcc3, Tmed11, Tmem106a, Tmem106c, Tmem140, Tmem17, Tmem196, Tmem207, Tmem230, Tmem236,
Tmem237, Tmem243, Tmem40, Tmem47, Tmem81, Tmlhe, Tmprss11d, Tmprss11e, Tmprss12, Tmprss3, Tmsb15a, Tmsb15b2, Tmsb4x, Tmx2, Tmx3, Tnni3k, Tom1, Tomm70a, Toporsl, Tor1aip1, Tor1aip2, Tph2, Tprn, Tram1l1, Trank1,
Trhr, Triap1, Trim11, Trim12a, Trim12c, Trim21, Trim23, Trim37, Trim60, Trim61, Trim66, Trim68, Trip4, Triqk, Tro, Trp53inp1, Trp63, Trpc4, Trpd52l3, Trpc7, Trpm3, Trpm7, Trpv2, Try5, Tsc22d3,
Tsg101, Tsga8, Tshb, Tsn, Tsr3, Tstd3, Ttf1, Ttf2, Ttpal, Ttr, Tuba1b, Tulp2, Tusc1, Twnk, Txnl1, Tyr, U46068, Uba1y, Uba7, Ube2a, Ube2dnl2, Ube2k, Ube2o, Ubl7, Ublcp1,
Ubqln2, Ubr3, Ubxn2b, Uchl1, Ucma, Uevld, Ufc1, Ugt1a7c, Ugt2a1, Ugt2a2, Ugt2b35, Ugt2b37, Ugt2b5, Uhrf2, Ulk1, Unc13c, Upk3b, Uqcc6, Uqcrc1, Urad, Use1, Usp2, Usp26, Usp30, Usp45,
Usp54, Usp9y, Utp20, Uts2b, Uty, V1ra8, Vapa, Vasn, Vav3, Vbp1, Vcam1, Vcf2, Vegfd, Veph1, Vip, Vmn1r-ps103, Vmn1r10, Vmn1r100, Vmn1r101, Vmn1r104, Vmn1r107, Vmn1r11, Vmn1r111, Vmn1r112, Vmn1r116,
Vmn1r12, Vmn1r123, Vmn1r124, Vmn1r125, Vmn1r128, Vmn1r13, Vmn1r130, Vmn1r131, Vmn1r132, Vmn1r135, Vmn1r137, Vmn1r138, Vmn1r139, Vmn1r14, Vmn1r143, Vmn1r148, Vmn1r149, Vmn1r15, Vmn1r152, Vmn1r155, Vmn1r157, Vmn1r163, Vmn1r165, Vmn1r166, Vmn1r167,
Vmn1r17, Vmn1r171, Vmn1r172, Vmn1r174, Vmn1r179, Vmn1r18, Vmn1r180, Vmn1r184, Vmn1r185, Vmn1r186, Vmn1r191, Vmn1r196, Vmn1r2, Vmn1r20, Vmn1r202, Vmn1r210, Vmn1r211, Vmn1r212, Vmn1r22, Vmn1r225, Vmn1r227, Vmn1r228, Vmn1r229, Vmn1r231, Vmn1r236,
Vmn1r237, Vmn1r238, Vmn1r245, Vmn1r246, Vmn1r25, Vmn1r255, Vmn1r256, Vmn1r257, Vmn1r26, Vmn1r27, Vmn1r28, Vmn1r3, Vmn1r30, Vmn1r31, Vmn1r34, Vmn1r42, Vmn1r45, Vmn1r55, Vmn1r56, Vmn1r58, Vmn1r60, Vmn1r61, Vmn1r62, Vmn1r63, Vmn1r64,
Vmn1r66, Vmn1r71, Vmn1r72, Vmn1r73, Vmn1r74, Vmn1r75, Vmn1r76, Vmn1r77, Vmn1r78, Vmn1r79, Vmn1r8, Vmn1r80, Vmn1r82, Vmn1r83, Vmn1r84, Vmn1r89, Vmn1r9, Vmn1r91, Vmn1r95, Vmn2r-ps158, Vmn2r100, Vmn2r101, Vmn2r102, Vmn2r103, Vmn2r105,
Vmn2r106, Vmn2r107, Vmn2r109, Vmn2r110, Vmn2r121, Vmn2r123, Vmn2r15, Vmn2r17, Vmn2r2, Vmn2r20, Vmn2r21, Vmn2r22, Vmn2r23, Vmn2r24, Vmn2r25, Vmn2r26, Vmn2r29, Vmn2r30, Vmn2r31, Vmn2r33, Vmn2r35, Vmn2r38, Vmn2r46, Vmn2r47, Vmn2r53,
Vmn2r54, Vmn2r55, Vmn2r56, Vmn2r58, Vmn2r59, Vmn2r60, Vmn2r61, Vmn2r62, Vmn2r63, Vmn2r66, Vmn2r67, Vmn2r68, Vmn2r70, Vmn2r71, Vmn2r72, Vmn2r74, Vmn2r75, Vmn2r78, Vmn2r79, Vmn2r82, Vmn2r84, Vmn2r85, Vmn2r86, Vmn2r87, Vmn2r88,
Vmn2r89, Vmn2r9, Vmn2r91, Vnn1, Vps13b, Vps25, Vps45, Blm, Vrk2, Vsig4, Vti1b, Vwa2, Vwa5a, Vwf, Wdr11, Wdr17, Wdr36, Wdr44, Wdr59, Wdr5b, Wdr91, Wee1, Wfdc11, Wfdc15b, Wfdc17,
Wtap, Xcl1, Xkr8, Xlr, Xlr4a, Xlr4b, Xlr4c, Xpo5, Xpo6, Xrcc4, Yif1b, Yipf5, Ywhab, Yy2, Zan, Zar1l, Zbtb18, Zbtb20, Zbtb43, Zc2hc1b, Zc3h11d, Zc3h12b, Zc3h14, Zc3h15, Zc3h6,
Zc3h8, Zc3hav1, Zc4h2, Zeb2, Zfand6, Zfhx4, Zfp1008, Zfp112, Zfp113, Zfp142, Zfp148, Zfp184, Pex1, Zfp27, Zfp273, Zfp280b, Zfp286, Zfp354c, Zfp385b, Zfp39, Zfp420, Zfp449, Zfp51, Zfp532, Zfp551,
Zfp57, Zfp595, Zfp599, Zfp60, Zfp606, Zfp607b, Zfp654, Zfp655, Zfp712, Zfp738, Zfp74, Zfp747, Zfp780b, Zfp810, Zfp827, Zfp84, Zfp866, Zfp90, Zfp935, Zfp936, Zfp940, Zfp948, Zfp949, Zfp963, Zfp975,
Zfp976, Zfp982, Zfx, Zfy1, Zfyve1, Zfyve9, Zhx3, Zkscan3, Zkscan7, Zkscan8, Zmat1, Zpld1, Zranb1, Zscan30, Zscan4d, Zscan5b, Zswim2, Zswim8, Zw10, Zwilch, Zyg11a, Zyg11b
